GO term: adenosine 5'-monophosphoramidase activity
Species: Macaca mulatta
Database: Gene Ontology annotations
Description: Catalysis of the reaction: adenosine 5'-monophosphoramidate + H2O = AMP + NH4+. Other substrates include AMP-morpholidate, AMP-N-alanine methyl ester and AMP-alpha-acetyl lysine methyl ester.
Identifier: GO:0043530
Synonyms: adenosine 5' monophosphoramidase activity; adenosine 5'-monophosphoramidate hydrolase activity
Parent terms: is a hydrolase activity, acting on carbon-nitrogen (but not peptide) bonds, in linear amides
Aspect: molecular function
Evidence codes: IEA electronic annotation

Genes annotated directly: enables, IEA (4):
HINT2, HINT3, FHIT, HINT1
